# regulation of defecation

Organism: Caenorhabditis elegans
Source: Gene Ontology annotations
Aspect: biological process
Evidence codes: IGI genetic interaction; IMP mutant phenotype

Any process that modulates the frequency, rate or extent of defecation.

Genes annotated directly (7):
- aex-4 (t-SNARE protein aex-4): involved in, IGI with acy-1 PMID:18852466
- aex-2 (G-protein coupled receptor aex-2): involved in, IGI with egl-30 PMID:18852466; IGI with dgk-1 PMID:18852466; IGI with acy-1 PMID:18852466; IGI with gsa-1 PMID:18852466
- dgk-1 (Diacylglycerol kinase): involved in, IGI with aex-2 PMID:18852466
- aex-5 (Endoprotease aex-5): involved in, IGI with acy-1 PMID:18852466
- gsa-1 (Guanine nucleotide-binding protein G(s) subunit alpha): involved in, IGI with aex-2 PMID:18852466
- rund-1 (RUN domain-containing protein): involved in, IMP PMID:24698274
- acy-1 (adenylate cyclase): involved in, IGI with aex-2 PMID:18852466; IGI with aex-4 PMID:18852466; IGI with aex-5 PMID:18852466

Further genes annotated to more specific terms (13):
aex-1, aex-3, aex-6, dec-7, dsc-1, egl-21, fbxl-1, inx-16, nlp-40, pop-1, ric-7, rig-6, syx-3

Identifier: GO:2000292
Parent terms: is a regulation of digestive system process; is a regulation of excretion
Regulates: regulates defecation
Child terms with annotated genes: negative regulation of defecation (2); positive regulation of defecation (11); regulation of defecation rhythm (7)
